Snowflake vitreoretinal degeneration
Homo sapiens, Enrichr library Rare Diseases AutoRIF ARCHS4 Predictions

Set type: genes associated with a disease
Resource: https://amp.pharm.mssm.edu/geneshot/

Genes (200):
AC011043.1, ACE, ACE2, ADAMTS12, ADAMTS7, ADGRG7, ADGRL2, AFDN, ALDH7A1, ALDOB, AOC1, APOA4, APOBEC1, ARHGAP5, ASAP3, ASPN, B3GALT5, BCAT1, BDH2, BMPR1A, BOC, BTNL3, C11orf86, C17orf78, C1orf198,
CACHD1, CBX5, CCL25, CDH11, CDH2, CDHR2, CDHR5, CDON, CEMIP2, CGNL1, CHP2, CLCA1, CLRN3, CNN3, COL1A2, COL26A1, COL3A1, COL4A4, COL4A5, COL4A6, COL5A1, COL5A2, COL8A1, COL8A2, CPAMD8,
CPO, CRB2, CRISPLD1, CTNNB1, CUBN, DEFA5, DEFA6, DENND2B, DPEP1, DYNC2H1, EFNB2, EGLN3, ENAH, ENPEP, ERICH4, FABP2, FABP6, FBN3, FGF10, FGF7, FGFR1, FIGN, FIGNL2, FMO1, FSTL1,
FZD2, FZD3, GAS1, GBA3, GLI3, GPC6, GPX8, GREB1L, GUCA2A, GUCA2B, GUCY2C, GULP1, HACD3, HEPH, HMGA2, HNF4G, HNRNPA1, IGDCC4, IGFBP2, IL17RD, ITLN2, KIAA1217, KIF26B, LAMB1, LCNL1,
LGR4, LMX1B, LRATD2, LRP2, LRP6, LRRC66, LRRN1, LUM, MALRD1, MDK, MEGF10, MEP1A, MEP1B, MEST, MFAP2, MGAM2, MGARP, MID1, MOGAT2, MPDZ, MS4A10, MTTP, MUC17, MYH10, MYO1A,
MYOC, NAALAD2, NAP1L1, NDNF, NEO1, NFATC4, NHSL1, NTN1, NYNRIN, OAT, PCDH7, PITX2, PLCH1, PLEKHG1, PLS1, PMP22, POU6F2, PPP6R3, PRAP1, PRTG, PTN, PTPN13, PTPRG, PTPRM, RAI14,
RANBP17, RBP2, RCN1, RTKN2, SALL2, SDC2, SDK2, SEPTIN11, SEPTIN2, SFRP1, SHROOM3, SI, SLC10A2, SLC13A1, SLC13A2, SLC15A1, SLC23A1, SLC39A5, SLC4A11, SLC51B, SLC5A1, SLC5A12, SLC6A19, SLC7A9, SMO,
SPARC, TEAD1, TEAD2, TENM3, TJP1, TM4SF20, TMEFF1, TMEM114, TMEM253, TMEM47, TMEM98, TMIGD1, TPM1, TSPAN6, TUB, UACA, UGT2A3, VANGL2, WWC2, XPNPEP2, YAP1, YES1, ZG16, ZNF423, ZNF608
